# acetylcholine-gated channel complex

Organism: Mus musculus
Source: Gene Ontology annotations
Aspect: cellular component
Evidence codes: IBA biological aspect of ancestor; IDA direct assay; IEA electronic annotation; IPI physical interaction; ISO sequence orthology; NAS non-traceable author statement

A homo- or hetero-pentameric protein complex that forms a transmembrane channel through which ions may pass in response to acetylcholine binding.

Genes annotated directly (17):
- Chrnd (cholinergic receptor, nicotinic, delta polypeptide): part of, IDA PMID:8798466; IPI with Chrna1 PMID:8910344; IBA; ISO; 1 more
- Chrna6 (cholinergic receptor, nicotinic, alpha polypeptide 6): part of, IDA (part of corpus striatum) PMID:12944511; IBA; IEA; ISO
- Chrna2 (cholinergic receptor nicotinic alpha 2 subunit): part of, IBA; IEA; ISO
- Chrna4 (cholinergic receptor, nicotinic, alpha polypeptide 4): is active in, ISO | part of, IDA PMID:12871652; IDA (part of corpus striatum) PMID:12944511; IPI with UniProtKB:Q3KP94 (part of hippocampus) PMID:17434683; IDA PMID:26276394; 3 more
- Chrnb1 (cholinergic receptor nicotinic beta 1 subunit): part of, IDA PMID:8798466; IBA; ISO; IEA
- Chrna5 (cholinergic receptor, nicotinic, alpha polypeptide 5): part of, IPI with Chrna4 (part of hippocampus) PMID:17434683; IPI with Chrna3 (part of hippocampus) PMID:17434683; IBA; ISO; 1 more
- Chrna10 (cholinergic receptor, nicotinic, alpha polypeptide 10): part of, ISO
- Chrne (cholinergic receptor, nicotinic, epsilon polypeptide): part of, IBA; ISO
- Chrna1 (cholinergic receptor nicotinic alpha 1 subunit): part of, IPI with Chrnd PMID:8910344; IBA; ISO; IEA
- Chrnb4 (cholinergic receptor, nicotinic, beta polypeptide 4): part of, IBA; ISO; IEA
- Stxbp5 (syntaxin binding protein 5 (tomosyn)): part of, IDA PMID:12832401
- Chrnb2 (cholinergic receptor nicotinic beta 2 subunit): part of, IDA (part of corpus striatum) PMID:12944511; IDA PMID:26276394; IBA; ISO; 1 more
- Chrnb3 (cholinergic receptor, nicotinic, beta polypeptide 3): part of, IBA; ISO; IEA
- Chrna7 (cholinergic receptor, nicotinic, alpha polypeptide 7): part of, IBA; ISO; IEA
- Chrng (cholinergic receptor, nicotinic, gamma polypeptide): part of, IDA PMID:8798466; IBA; ISO; IEA
- Chrna3 (cholinergic receptor, nicotinic, alpha polypeptide 3): part of, IPI with UniProtKB:Q3KP94 (part of hippocampus) PMID:17434683; IBA; ISO; IEA
- Chrna9 (cholinergic receptor, nicotinic, alpha polypeptide 9): part of, NAS PMID:18077337; NAS PMID:25193338; ISO; IEA

Identifier: GO:0005892
Synonyms: nicotinic acetylcholine-gated receptor-channel complex
Parent terms: is a monoatomic ion channel complex; is a plasma membrane signaling receptor complex
